Disease: combined deficiency of vitamin K-dependent clotting factors 2
Species: Rattus norvegicus
Database: Rat Genome Database disease ontology annotations
Description: A hereditary combined deficiency of vitamin K-dependent clotting factors that has material basis in homozygous or compound heterozygous mutation in the VKORC1 gene on chromosome 16p11.2.
Identifier: DOID:0112174
Synonyms: combined deficiency of vitamin K-dependent clotting factors, type 2; VKCFD2
Parent terms: is a autosomal recessive disease; is a hereditary combined deficiency of vitamin K-dependent clotting factors; is a Coagulation Protein Disorders
Evidence codes: ISO sequence orthology

Genes annotated directly (1):
- Vkorc1 (vitamin K epoxide reductase complex, subunit 1): ISO from OMIM; ISO from ClinVar PMID:14765194; ISO PMID:14765194
